developmental and epileptic encephalopathy 18
Homo sapiens, Alliance of Genome Resources disease annotations

A developmental and epileptic encephalopathy characterized by absence of developmental milestones, dysmorphic facial features, refractory seizures, and thick corpus callosum and persistent cavum septum pellucidum on brain imaging and that has material basis in homozygous or compound heterozygous mutation in the SZT2 gene on chromosome 1p34.

Identifier: DOID:0080413
Synonyms: DEE18; early infantile epileptic encephalopathy 18; EIEE18; SZT2-RELATED CONDITION; SZT2-RELATED DISORDERS
Parent terms: is a early infantile epileptic encephalopathy; is a autosomal recessive disease; is a developmental and epileptic encephalopathy
Evidence codes: IAGP association of genotype and phenotype

Associated genes (1):
- SZT2 (SZT2 subunit of KICSTOR complex): implicated, IAGP
